Organism: Danio rerio
Source: Gene Ontology annotations
Aspect: biological process
Evidence codes: IBA biological aspect of ancestor; IEA electronic annotation; ISS sequence or structural similarity

Genes annotated directly (2):
- jmjd4 (jumonji domain containing 4): involved in, ISS; IBA
- eif5a2 (eukaryotic translation initiation factor 5A2): involved in, IEA

GO term: positive regulation of translational termination
Any process that activates or increases the frequency, rate or extent of translational termination.
Identifier: GO:0045905
Synonyms: up regulation of translational termination; up-regulation of translational termination; upregulation of translational termination
Parent terms: is a regulation of translational termination; is a positive regulation of protein-containing complex disassembly; is a positive regulation of translation
Regulates: positively regulates translational termination
